# DAN-G

Organism: Homo sapiens
Source: Enrichr library DepMap WG CRISPR Screens Sanger CellLines 2019
Set type: genes whose CRISPR knockout reduces the fitness of a cancer cell line
Resource: https://depmap.org/

Genes (359):
ABI1, ACTB, ACTR3, ACTR5, ACTR8, ACVR2A, ADAR, AGAP6, AIRIM, ALG13, ANLN, AP1S2, ARPC2, ASCC3, ATP5F1B, ATP5MF, AZI2, BCAP31, BDP1, BRAT1, BTAF1, BUD13, CAND1, CARS2, CASTOR3P,
CBX3, CCDC12, CCDC174, CCNB1, CCNC, CCNL1, CDIPT, CDK12, CEP192, CEPT1, CFL1, CFLAR, CHD4, CKS2, CLASRP, CMC1, CNOT1, CNOT2, CNOT9, COG2, COG4, COP1, COQ2, COXFA4, CRLS1,
CSDE1, CTU1, CXCL11, CXXC1, CYB5R4, CYCS, DCP2, DDX1, DDX51, DEFB103A, DEFB104A, DHPS, DHX29, DHX33, DHX40, DIS3, DNAAF10, DNAAF5, DNAJC11, DNLZ, DOHH, DPM1, DPM3, DROSHA, DSTN,
DTWD1, E2F6, E4F1, EAF1, EDC4, EIF3L, EIF4E2, EIF4G1, ELAVL1, ELMOD2, ELP2, ELP5, ELP6, EMC3, EXOC2, EXOC4, EXOC5, FAM86C1P, FBXO11, FBXW7, FECH, FIS1, FNTB, FOXA2, GAPDH,
GAR1, GEMIN2, GFER, GID8, GML, GMNN, GNB1L, GPATCH1, GPHRA, GTF2H2, GTF2IRD2, GTF2IRD2B, GYPE, H2BC5, H3C11, HGS, HIRA, HMGB3, HNRNPA2B1, HNRNPM, HSBP1, HSCB, HSD3B1, HSP90B1, HSPA13,
HUS1, HUWE1, ICE2, IDI1, INO80B, INO80C, INTS10, INTS14, INTS15, INTS5, IQCB1, ISCA1, IST1, ITGAV, ITGB5, KAT5, KAT7, KCTD10, KIF20A, KRAS, KRT8, KRTAP4-8, LAGE3, LAMTOR1, LAMTOR2,
LAMTOR4, LCE2B, LCMT1, LEMD2, LGALS9, LGI1, LIMS1, LSM10, LSM12, MAD2L1BP, MAEA, MALL, MARK2, MBTPS1, MBTPS2, MCMBP, MCPH1, MEAF6, MED1, MED12, MED16, MED19, MED25, MED26, METAP1,
METAP2, METTL15, METTL23, METTL3, MICOS10, MIX23, MLST8, MLX, MNAT1, MOB4, MPHOSPH8, MRPL10, MRPL17, NASP, NCKAP1, NDUFA1, NDUFA9, NDUFB10, NDUFB7, NDUFC2, NDUFS2, NFRKB, NFYB, NMT1, NOC4L,
NOP2, NOP53, NOTCH2NLA, NSMCE2, NSMCE4A, NUP58, PABIR1, PAXBP1, PDCD5, PDCL2, PDE4DIP, PDSS2, PELO, PFDN1, PFDN5, PFN1, PGK1, PGS1, PHGR1, PIK3CA, PLA2G10, PNISR, POLR1E, POLR1G, POLR2M,
POLR3D, POTEF, PPME1, PPP2CA, PPP2R2A, PPP2R3C, PPP6C, PQBP1, PRDX3, PRP4K, PRSS55, PTPA, PTPN20, RAB10, RAB18, RAB6A, RAP1B, RBM48, RDM1, RFC1, RFPL2, RGP1, RGPD2, RIC1, RIMBP3B,
RMND5A, RNF103-CHMP3, RNF11, RPAIN, RPN1, RPS19BP1, RPS6KB1, RRAGA, RRAGC, RTCB, RTRAF, S100G, SAFB, SART1, SASS6, SC5D, SCAP, SEC62, SFSWAP, SHQ1, SLC39A10, SLC7A1, SLTM, SNAP23, SNRPC,
SOX7, SPAG11A, SPAG11B, SRP72, SRSF6, SSBP1, STAMBP, STX4, SVBP, TAAR1, TAF13, TAF8, TBC1D20, TBCC, TBCE, TCEAL7, TELO2, TFDP1, THG1L, TIMM22, TIMM23, TIPARP, TIPRL, TLK2, TM9SF3,
TMEM258, TOE1, TOMM20, TPRKB, TRAPPC13, TRAPPC2L, TRIM37, TRIM61, TRIP13, TRMT10C, TSEN54, TTC4, TTF1, TVP23C-CDRT4, UBC, UBE2H, UBE2N, UBE2S, UGT1A9, UQCRC2, URM1, UROD, USP17L10, USP36, USP7,
USP8, UTP23, VHL, VPS13D, VPS16, VPS29, VPS37A, VPS41, VPS53, WAPL, WBP1, WDR24, WDR46, WDR7, WDR74, WNK1, XRN1, YEATS4, YPEL5, YWHAE, YY1, ZFC3H1, ZFX, ZNF141, ZNF236,
ZNF285, ZNF468, ZNF486, ZNF730, ZNF91, ZNF98, ZNHIT6, ZRSR2, ZZZ3
